juxtaparanode region of axon
Bos taurus, Gene Ontology annotations

A region of an axon near a node of Ranvier that is between the paranode and internode regions.

Identifier: GO:0044224
Synonyms: juxtaparanodal region; juxtaparanode
Parent terms: is a cellular anatomical structure; part of main axon
Aspect: cellular component
Evidence codes: IBA biological aspect of ancestor; IEA electronic annotation; ISS sequence or structural similarity

Genes annotated directly (4):
- KCNAB2 (potassium voltage-gated channel subfamily A regulatory beta subunit 2): is active in, IBA | located in, ISS
- SPTBN4 (spectrin beta, non-erythrocytic 4): is active in, IEA
- KCNA2 (potassium voltage-gated channel subfamily A member 2): is active in, IBA
- KCNAB1 (potassium voltage-gated channel subfamily A regulatory beta subunit 1): is active in, IBA

Genes annotated directly: located in, IEA (4):
CNTN2, DLG2, DLG4, LGI3
